# TG(14:0/22:4(7Z,10Z,13Z,16Z)/22:5(4Z,7Z,10Z,13Z,16Z))

Organism: Homo sapiens
Source: Harmonizome dataset HMDB Metabolites of Enzymes
Set type: metabolite
Association: protein-metabolite associations by manual literature curation
Measurement: association by literature curation

Genes (34):
APOB, MOGAT1, APOA4, LPL, CD36, LIPG, SLC27A1, DGAT1, CETP, LIPF, MGLL, LIPE, PNPLA4, APOA1, LIPC, CPT1A, APOA5, PNLIPRP2, PNLIPRP1, CPT2, CES1, DGAT2, CEL, LIPA, P4HB,
MOGAT3, MOGAT2, APOC3, APOE, PNLIP, PNPLA3, MTTP, CPT1B, PLB1

Link: http://www.hmdb.ca/metabolites/HMDB42713
